Organism: Homo sapiens
Source: Harmonizome dataset GO Biological Process Annotations 2023
Set type: biological process
Association: gene-biological process associations from curated gene annotations
Measurement: association by literature curation

Genes (8):
- APOBEC1 (apolipoprotein B mRNA editing enzyme catalytic subunit 1)
- STPG4 (sperm-tail PG-rich repeat containing 4)
- OTUD4 (OTU deubiquitinase 4)
- USP7 (ubiquitin specific peptidase 7)
- HNRNPAB (heterogeneous nuclear ribonucleoprotein A/B)
- USP9X (ubiquitin specific peptidase 9 X-linked)
- A1CF (APOBEC1 complementation factor)
- TOX (thymocyte selection associated high mobility group box)

Gene list: positive regulation of DNA demethylation
Link: http://amigo.geneontology.org/amigo/term/GO_1901537
